Gene group: Muvb core subunits (MUVB)
Species: Drosophila melanogaster
Database: FlyBase gene groups
Identifier: FBgg0001987
Parent terms: subgroup of Muvb complex groups (MUVB-C)

Members (5):
- Caf1-55 (Chromatin assembly factor 1, p55 subunit)
- lin-52 (lin-52)
- mip120 (Myb-interacting protein 120)
- mip130 (Myb-interacting protein 130)
- mip40 (Myb-interacting protein 40)
